# protease binding (GO:0002020)

Organism: Mus musculus
Source: miEAA, GO Annotations indirect mature

microRNAs (249):
mmu-miR-224-5p, mmu-miR-3079-5p, mmu-miR-381-3p, mmu-miR-3075-5p, mmu-miR-345-3p, mmu-miR-669c-3p, mmu-miR-374b-5p, mmu-miR-297b-5p, mmu-miR-30a-5p, mmu-miR-1894-5p, mmu-miR-100-5p, mmu-miR-544-5p, mmu-miR-539-5p, mmu-miR-694, mmu-miR-210-3p, mmu-miR-7013-3p, mmu-miR-329-3p, mmu-miR-19a-3p, mmu-miR-509-5p, mmu-miR-290a-3p, mmu-miR-96-3p, mmu-miR-3473d, mmu-miR-466h-3p, mmu-miR-298-5p, mmu-miR-5107-5p,
mmu-miR-181b-5p, mmu-miR-709, mmu-miR-23a-3p, mmu-miR-3470b, mmu-miR-1907, mmu-miR-124-3p, mmu-miR-148b-3p, mmu-miR-320-3p, mmu-miR-200c-3p, mmu-miR-467f, mmu-let-7b-5p, mmu-miR-125b-2-3p, mmu-let-7e-5p, mmu-miR-7b-5p, mmu-miR-135b-5p, mmu-miR-665-3p, mmu-miR-344f-3p, mmu-miR-1251-5p, mmu-miR-421-5p, mmu-miR-466m-3p, mmu-miR-3082-5p, mmu-miR-3089-5p, mmu-miR-466n-3p, mmu-miR-511-3p, mmu-miR-181a-5p,
mmu-miR-1894-3p, mmu-miR-19b-3p, mmu-miR-221-3p, mmu-miR-466p-5p, mmu-miR-669m-5p, mmu-miR-344e-3p, mmu-miR-362-5p, mmu-miR-16-5p, mmu-miR-758-3p, mmu-miR-3109-3p, mmu-miR-292a-5p, mmu-miR-322-5p, mmu-miR-1b-5p, mmu-miR-669i, mmu-miR-5098, mmu-miR-363-5p, mmu-miR-343, mmu-miR-881-3p, mmu-miR-466k, mmu-miR-93-5p, mmu-miR-122-5p, mmu-miR-130a-3p, mmu-miR-5125, mmu-miR-669j, mmu-miR-3076-5p,
mmu-miR-1190, mmu-miR-17-5p, mmu-miR-466e-5p, mmu-miR-23b-3p, mmu-miR-15a-5p, mmu-miR-10a-5p, mmu-miR-1195, mmu-miR-448-3p, mmu-miR-1970, mmu-miR-3097-3p, mmu-miR-674-5p, mmu-miR-1943-5p, mmu-miR-223-3p, mmu-miR-467a-5p, mmu-miR-721, mmu-miR-466b-3p, mmu-miR-883a-3p, mmu-miR-3105-3p, mmu-miR-338-5p, mmu-miR-384-5p, mmu-miR-129-5p, mmu-miR-466p-3p, mmu-miR-292a-3p, mmu-miR-125b-5p, mmu-miR-1927,
mmu-miR-669h-3p, mmu-miR-466l-5p, mmu-miR-214-3p, mmu-miR-301b-3p, mmu-miR-99b-5p, mmu-miR-883b-3p, mmu-miR-30e-5p, mmu-miR-1199-5p, mmu-miR-204-5p, mmu-miR-134-5p, mmu-miR-875-3p, mmu-miR-873a-5p, mmu-miR-297c-5p, mmu-miR-217-5p, mmu-miR-30c-5p, mmu-miR-297b-3p, mmu-miR-331-5p, mmu-miR-883a-5p, mmu-miR-1a-3p, mmu-miR-3057-3p, mmu-miR-3961, mmu-miR-124-5p, mmu-miR-195a-5p, mmu-miR-340-5p, mmu-miR-362-3p,
mmu-miR-30d-5p, mmu-miR-501-5p, mmu-miR-3969, mmu-miR-1906, mmu-miR-1895, mmu-miR-29b-1-5p, mmu-miR-7214-5p, mmu-miR-15b-5p, mmu-let-7i-5p, mmu-miR-339-5p, mmu-miR-296-3p, mmu-miR-541-5p, mmu-miR-21a-5p, mmu-miR-1946b, mmu-miR-106b-5p, mmu-miR-29b-3p, mmu-miR-3098-3p, mmu-miR-703, mmu-miR-125a-3p, mmu-miR-1904, mmu-miR-350-3p, mmu-miR-130b-3p, mmu-miR-410-3p, mmu-miR-291b-3p, mmu-miR-466d-5p,
mmu-miR-155-5p, mmu-miR-615-5p, mmu-miR-22-3p, mmu-miR-99a-5p, mmu-miR-324-3p, mmu-miR-3090-3p, mmu-miR-1187, mmu-miR-34b-5p, mmu-miR-5101, mmu-miR-466d-3p, mmu-miR-743a-3p, mmu-miR-10b-5p, mmu-miR-450b-3p, mmu-miR-1941-5p, mmu-miR-599, mmu-miR-466i-3p, mmu-miR-539-3p, mmu-miR-222-3p, mmu-miR-193b-3p, mmu-miR-677-5p, mmu-miR-466h-5p, mmu-miR-351-5p, mmu-miR-148a-3p, mmu-miR-503-5p, mmu-miR-200b-3p,
mmu-miR-206-3p, mmu-miR-7a-5p, mmu-miR-136-5p, mmu-miR-466o-3p, mmu-miR-466j, mmu-miR-290a-5p, mmu-miR-140-3p, mmu-miR-449a-5p, mmu-miR-466a-3p, mmu-miR-467g, mmu-miR-329-5p, mmu-miR-187-3p, mmu-miR-1198-5p, mmu-miR-466f-3p, mmu-miR-717, mmu-miR-106a-5p, mmu-miR-1933-3p, mmu-miR-5135, mmu-miR-3105-5p, mmu-miR-466i-5p, mmu-miR-26a-5p, mmu-miR-466a-5p, mmu-miR-466e-3p, mmu-miR-466n-5p, mmu-miR-29a-3p,
mmu-miR-142a-5p, mmu-miR-451a, mmu-miR-92a-2-5p, mmu-miR-425-5p, mmu-miR-429-3p, mmu-miR-743b-3p, mmu-miR-876-5p, mmu-miR-3473c, mmu-miR-466q, mmu-miR-143-5p, mmu-miR-34a-5p, mmu-miR-20a-5p, mmu-miR-301a-3p, mmu-miR-9-5p, mmu-miR-138-5p, mmu-miR-684, mmu-miR-152-3p, mmu-miR-679-5p, mmu-miR-468-3p, mmu-miR-24-3p, mmu-miR-466m-5p, mmu-miR-590-3p, mmu-miR-669f-3p, mmu-miR-149-5p, mmu-miR-1960,
mmu-miR-455-3p, mmu-miR-1192, mmu-miR-20b-5p, mmu-miR-297a-5p, mmu-miR-3572-3p, mmu-miR-669m-3p, mmu-miR-1946a, mmu-miR-1968-5p, mmu-miR-466c-3p, mmu-miR-511-5p, mmu-miR-344-3p, mmu-miR-30b-5p, mmu-miR-3110-5p, mmu-miR-105, mmu-miR-495-3p, mmu-miR-205-5p, mmu-miR-497a-5p, mmu-miR-344d-3p, mmu-miR-706, mmu-miR-546, mmu-miR-369-3p, mmu-miR-761, mmu-miR-7234-5p, mmu-miR-669k-3p
